GO term: negative regulation of non-motile cilium assembly
Species: Caenorhabditis elegans
Database: Gene Ontology annotations
Description: Any process that stops, prevents or reduces the frequency, rate or extent of non-motile cilium assembly.
Identifier: GO:1902856
Parent terms: is a negative regulation of cilium assembly; is a regulation of non-motile cilium assembly
Regulates: negatively regulates non-motile cilium assembly
Aspect: biological process
Evidence codes: IGI genetic interaction

Genes annotated directly (2):
- dyf-5 (Serine/threonine-protein kinase dyf-5): involved in, IGI with kap-1 PMID:17420466; IGI with osm-3 PMID:17420466
- osm-3 (Osmotic avoidance abnormal protein 3): involved in, IGI with dyf-5 PMID:17420466
